ARNT2 (aryl hydrocarbon receptor nuclear translocator 2)
Homo sapiens, ChEA3 tissue library, endocrine glands

Content: genes co-expressed with the factor in samples of this tissue

Co-expressed genes (300):
ZNF486, MAOA, PKP4, NIPAL3, OCLN, CPVL, ERBB2, ST6GAL2, ATP11A, OLFML2A, TRPC5, BOC, FRMD3, LRIG3, SLIT3, SNX25, IKZF2, NTRK2, FYN, ANO1, CYSLTR2, NYNRIN, F11R, RPS6KA2, NELL2,
PCDH1, NAV2, LRP4, PAK1, CHST2, IGSF1, SH3BGRL2, BNIP3P16, FSCN1P1, PLPP3, PDZRN4, RTL5, EIF4E3, CCDC187, ST3GAL5, NT5C2, PTPN21, AFF1, SATB1, SAMD12, RXRG, HPN, ESR1, MYH14, PTK7,
ST3GAL1, TMC4, TSHR, RBBP9, SNX1, DHRS3, MYO5B, ZCCHC12, CTSH, PIWIL1, FSCN2, BMF, HPCAL4, HEY2, HEG1, GRHL2, CDC50B, SPINT2, EPCAM, TRAK2, XPC, KIAA1217, ZNF727, FUCA1, RBMS2,
SLC7A2, VSIG2, BCR, ELMO3, KLHL14, DSP, RAB27A, DOCK3, PPL, SHROOM4, TRANK1, LMO3, SLFN13, IFNLR1, AC026348.1, RAB25, ARSD, MFSD6L, CDH1, RRBP1, DRC11, TMEM125, EGFEM1P, PBXIP1, CMTM4,
PCYOX1, TOP2B, CLDN7, RNF146, FAAH2, PRDM1, SALL1, ENTPD1, PPP1R21, TNRC18, AP1M2, ESRP1, PLXNB1, ACVR1, KRTAP5-11, FAM20A, TENM1, SFTA3, STIM1, ORMDL3, BNIP3P30, VN1R85P, FARP1, ABCA3, PDIA3,
FZD1, PCDHGA7, ZNF676, GLCCI1, WDR86, OR10AD1, RP11-403I13.10, SLC2A10, PCDHGA2, DDR1, RP11-1275J23.3, SPRYD3, AC008914.1, APLP2, MCTP2, MYO5C, LL0XNC01-131B10.2, ALDH5A1, SLIT1, SPTAN1, SSBP2, ITGB4, ATP13A4, RP1-161N10.1, CC2D2B,
AC136896.2, AGR2, RNF144B, ZNF311, FNDC1, LDLRAD4, ZBTB42, CTNND1, ATP8B1, EVPL, ZSCAN18, CCNI, SULF1, PRR15, UNC5C, ABAT, XKRX, TTC9, ARHGEF5, ST6GALNAC3, RAB11FIP4, LBH, DOCK9, SACK1H, MPZL2,
CROT, SORT1, TMEM243, DAB2IP, LRBA, CFAP44, TJP3, CDC42BPG, ZBED2, GLG1, TRAK1, INPP5K, CDS1, PARP14, RHOBTB2, CELSR2, OVOL2, SH2D4A, IQCK, PGAP3, MBOAT1, RP11-248J23.7, PATJ, CGNL1, CLDN4,
BMP7, NKX2-1, FRMPD2, LNX1, GLT1D1, ENPP5, TPT1, B3GNT9, EMC10, UBXN10, CARNS1, DLG3, TCERG1L, CIAPIN1P, SPTLC3, ZNF532, RP11-757O6.6, PAPLN, TSTD1, SH3YL1, STK32A, DUOXA1, GPR27, SORL1, MTUS1,
SLC38A10, PTCHD3P2, IGSF8, ESYT3, PIK3CB, AL365273.1, ILDR1, HYDIN, ZNF319, MAPK14, RHOT1P1, TOM1L2, LCA5, ATP9A, NPNT, PRSS45P, TRAPPC9, SERGEF, DCAF8, APMAP, GTF2IRD2B, LRRK2, LONRF2, KIAA0319L, RAPGEF3,
LOXL4, ECRG4, NEBL, CTBP2, ZBTB4, VSTM4, CLDN3, MAP3K1, ANOS1, TLE3, PCDH8, AFDN, RP11-602M11.4, VSIG10, ICAM1, PRKCZ, PDE8B, FRMPD2B, RHOU, HLA-DMB, MAGI1, CUBN, CRYGN, UBL3, THNSL2,
CSRP1, PTPRF, CRTC1, ALK, TXNDC11, CNDP2, CERS4, SSH3, RP11-488L18.6, KIFC3, ESRP2, ADGRL1, MPP7, ASAH1, SNX33, AL513122.2, CUX1, MAL, IFT172, PCP4L1, PTPRM, INHBB, HYDIN2, KAT6B, NBR1
